Organism: Homo sapiens
Source: miEAA, GO Annotations indirect mature

microRNAs (174):
hsa-let-7b-5p hsa-miR-1-3p hsa-miR-1197 hsa-miR-1207-3p hsa-miR-1234-3p hsa-miR-124-3p hsa-miR-1252-5p hsa-miR-1253 hsa-miR-1258 hsa-miR-126-5p hsa-miR-1265 hsa-miR-1278 hsa-miR-1293 hsa-miR-1299 hsa-miR-132-3p hsa-miR-133a-5p hsa-miR-135b-3p hsa-miR-137-3p hsa-miR-138-5p hsa-miR-139-3p hsa-miR-140-3p hsa-miR-149-5p hsa-miR-16-5p hsa-miR-17-5p hsa-miR-1827
hsa-miR-186-5p hsa-miR-18a-5p hsa-miR-194-5p hsa-miR-19b-3p hsa-miR-202-5p hsa-miR-21-5p hsa-miR-212-3p hsa-miR-218-2-3p hsa-miR-2392 hsa-miR-24-3p hsa-miR-2467-5p hsa-miR-25-3p hsa-miR-26a-1-3p hsa-miR-26a-2-3p hsa-miR-26b-5p hsa-miR-30a-5p hsa-miR-30b-5p hsa-miR-30c-1-3p hsa-miR-30c-2-3p hsa-miR-30c-5p hsa-miR-30d-5p hsa-miR-30e-5p hsa-miR-3121-5p hsa-miR-3135a hsa-miR-3149
hsa-miR-3152-3p hsa-miR-3153 hsa-miR-3179 hsa-miR-3180-5p hsa-miR-3188 hsa-miR-32-5p hsa-miR-3202 hsa-miR-331-3p hsa-miR-335-3p hsa-miR-337-3p hsa-miR-3606-3p hsa-miR-3612 hsa-miR-362-5p hsa-miR-363-5p hsa-miR-3658 hsa-miR-3685 hsa-miR-374a-5p hsa-miR-3942-5p hsa-miR-412-3p hsa-miR-423-3p hsa-miR-4277 hsa-miR-4278 hsa-miR-4436b-5p hsa-miR-4437 hsa-miR-4438
hsa-miR-4443 hsa-miR-4455 hsa-miR-4477a hsa-miR-448 hsa-miR-4483 hsa-miR-450a-1-3p hsa-miR-4510 hsa-miR-4533 hsa-miR-4539 hsa-miR-4671-5p hsa-miR-4674 hsa-miR-4681 hsa-miR-4698 hsa-miR-4699-5p hsa-miR-4703-5p hsa-miR-4716-3p hsa-miR-4723-5p hsa-miR-4742-5p hsa-miR-4747-5p hsa-miR-4773 hsa-miR-4782-5p hsa-miR-4795-3p hsa-miR-496 hsa-miR-500b-5p hsa-miR-501-5p
hsa-miR-505-5p hsa-miR-510-3p hsa-miR-513a-3p hsa-miR-513c-3p hsa-miR-516b-5p hsa-miR-5196-5p hsa-miR-520a-5p hsa-miR-525-5p hsa-miR-539-5p hsa-miR-545-3p hsa-miR-548c-3p hsa-miR-548v hsa-miR-556-3p hsa-miR-5582-3p hsa-miR-5698 hsa-miR-570-3p hsa-miR-5701 hsa-miR-5706 hsa-miR-579-3p hsa-miR-580-3p hsa-miR-583 hsa-miR-584-3p hsa-miR-584-5p hsa-miR-589-3p hsa-miR-590-3p
hsa-miR-6131 hsa-miR-615-3p hsa-miR-628-5p hsa-miR-646 hsa-miR-650 hsa-miR-6504-3p hsa-miR-6507-5p hsa-miR-6515-5p hsa-miR-664b-3p hsa-miR-6731-5p hsa-miR-6733-5p hsa-miR-6739-5p hsa-miR-6745 hsa-miR-6747-5p hsa-miR-6748-5p hsa-miR-6754-3p hsa-miR-6756-5p hsa-miR-6758-3p hsa-miR-6759-5p hsa-miR-6766-5p hsa-miR-6768-5p hsa-miR-6782-5p hsa-miR-6788-5p hsa-miR-6789-5p hsa-miR-6793-5p
hsa-miR-6794-5p hsa-miR-6795-3p hsa-miR-6809-5p hsa-miR-6824-5p hsa-miR-6826-3p hsa-miR-6828-5p hsa-miR-6837-3p hsa-miR-6870-5p hsa-miR-6871-5p hsa-miR-6878-5p hsa-miR-6887-3p hsa-miR-7107-5p hsa-miR-7111-5p hsa-miR-7151-3p hsa-miR-758-5p hsa-miR-760 hsa-miR-8055 hsa-miR-8063 hsa-miR-8065 hsa-miR-8085 hsa-miR-877-3p hsa-miR-92a-3p hsa-miR-92b-3p hsa-miR-944

microRNA set: regulation of DNA-templated transcription elongation (GO:0032784)
